TCF4 (Homo sapiens): relations recorded in MSigDB transcription factor motif sets

TCF4 controls expression of ABCD1; ABCD2; ABHD16A; ABHD2; ACIN1; ACLY; ACY3; ADAM9; ADAMTS19; ADGRL2; AFF3; AGAP1; AGFG2; AKAP1; AMMECR1L; ANGPTL1; ANKRD28; ANKS1B; AP1G2; APOBEC4; ARHGAP20; ARHGAP22; ARHGAP44; ARHGEF38; ARID1A.
TCF4 controls expression of ARK2N; ARL4A; ARPC1A; ARSG; ASB2; ASB4; ASCL4; ATOH7; ATP13A1; ATP8A1; B3GALT2; BANF2; BCL11B; BCL6B; BEST3; BHLHE22; BIN3-IT1; BMP7; BRD4; BRME1; BRPF1; C12orf54; C14orf119; C1QTNF4; C7orf33.
TCF4 controls expression of CADM2; CAVIN2; CBFA2T2; CBFA2T3; CCDC26; CD27; CD79B; CD81; CDC42BPB; CDC42EP4; CDH23; CDIN1; CDK1; CDK19; CDK6; CDX1; CGN; CHD2; CHN2; CHRNA9; CHST9; CKMT1A; CKMT1B; CLEC4D; CLVS1.
TCF4 controls expression of CNTF; CNTLN; COL18A1; COLCA1; CORO1C; CPE; CPNE1; CTDNEP1; CTHRC1; CTLA4; CUBN; CUTA; CYP2E1; CYTH3; DACH1; DAPK1; DARS1; DCT; DCX; DDAH1; DDAH2; DDIT3; DKK1; DLL4; DLX1.
TCF4 controls expression of DMC1; DMD; DMXL1; DNAH9; DOCK3; DQX1; DUSP10; E2F7; EBAG9; EBF2; EDN3; EFNA4; EFS; EHD4; EIF4A2; EIF4E; ELAVL4; ELF4; ELF5; ELK3; ELL2; ELMO1; ELP5; EML4; ENPP5.
TCF4 controls expression of EPHB2; EYA1; EYA2; EYA3; FAP; FBXO16; FBXO36; FBXW4; FEM1C; FERD3L; FGD4; FGF10; FGF13; FGF17; FGF9; FGGY; FIBCD1; FKRP; FLNC; FMNL3; FNDC3A; FOSB; FOXA1; FOXB1; FOXO4.
TCF4 controls expression of FOXP1; FOXP2; FRMD6; FST; G6PC1; GAB2; GABARAPL2; GABRA6; GFI1; GFRA1; GFRA3; GLDN; GPC4; GPD1; GPX2; GRID2; GTDC1; HAAO; HABP2; HAPLN1; HAS2; HECTD1; HEXIM2; HID1; HIVEP3.
TCF4 controls expression of HNRNPR; HOMEZ; HOXA1; HOXA10; HOXA11; HOXA2; HOXB4; HOXB6; HOXB7; HOXC11; HOXC6; HOXD12; HOXD3; HRK; HSD11B1; HSPB6; HTR2C; HTR7; IGDCC3; IKZF2; IL10; INMT; ITGA8; ITGB6; ITGBL1.
TCF4 controls expression of JADE1; KBTBD12; KCNJ13; KCNJ2; KCNQ1DN; KCTD15; KDM4C; KERA; KIF9; KIRREL2; KLF8; KLHDC8A; KLHL18; KLHL35; KRT23; KRT32; KRT85; KRTAP15-1; KTN1; KY; LAMTOR2; LEF1; LHX4; LIFR; LIMA1.
TCF4 controls expression of LIN28A; LINC00310; LINC02908; LINC03042; LIX1; LPCAT3; LRP5; LRRC42; LRRTM3; LTBP1; LVRN; LY6G6E; LYSMD1; MACF1; MAP1A; MAP2K6; MAP4K5; MAP7; MARCHF10; MARK1; MBD6; MBNL2; MED13; MESP1; MIDEAS.
TCF4 controls expression of MINDY1; MITF; MME; MMP21; MOAP1; MRPL11; MRPL58; MSI1; MUSK; MYCL; MYCLP1; MYH4; MYL3; MYL6B; MYOCD; NAA15; NABP2; NAP1L1; NAV2; NCDN; NCKIPSD; NDC1; NEB; NEDD9; NEUROD2.
TCF4 controls expression of NEUROD4; NEUROD6; NEXN; NFATC4; NFIX; NHLH1; NHLH2; NIPAL3; NKAIN3; NKD1; NKX2-8; NLK; NPPA; NPR2; NRP2; NSD1; NUFIP2; NUMBL; NXPH3; NXPH4; OGG1; OPTC; PAK3; PAM; PANK1.
TCF4 controls expression of PANK2; PAX3; PBXIP1; PCBP4; PCDH1; PCDH12; PCDH7; PCDH8; PCM1; PDCD10; PDGFB; PDIA6; PDLIM4; PGAP1; PHACTR3; PHC1; PHOX2B; PI15; PICALM; PIM1; PLCB1; PLSCR1; PNMA1; POLD1; PPARGC1A.
TCF4 controls expression of PPP2R5C; PRDM13; PRDM2; PRDM8; PRG4; PRKCB; PRMT3; PRMT8; PROK2; PROX1; PRRX1; PRUNE1; PTGR3; PYY; PYY2; RAB27A; RAG2; RASL11B; RBM39; RCAN2; RCOR2; RERE; RGS3; RHOH; RIOK3.
TCF4 controls expression of RNF182; RNF19A; RNF19B; RP1L1; RPL23A; RRAS2; RUNX1T1; SAP30L; SCAMP3; SCG3; SCGN; SCN1B; SCNM1; SCP2D1; SEL1L3; SELENOM; SEMA6D; SERPINI1; SERTAD4; SETD2; SGCD; SGK3; SH3KBP1; SH3RF2; SHOX2.
TCF4 controls expression of SIM1; SIX4; SLC17A2; SLC17A6; SLC22A8; SLC25A28; SLC26A9; SLC7A8; SLC9A9; SLN; SMAD1; SMAD3; SMO; SNX17; SOBP; SORBS1; SOX12; SOX14; SOX5; SOX6; SP8; SPO11; SPOCK2; ST3GAL2; ST6GALNAC5.
TCF4 controls expression of STAG1; STAG2; STARD13; STEAP1; STK3; STRN4; STX1A; SULF1; SULT2A1; SWAP70; SYNPR; SYTL2; TAC1; TAFA1; TBL1XR1; TBXT; TCERG1L; TCF12; TCF7; TCF7L2; TFAP2D; TFAP4; TFDP2; TGIF1; TGM1.
TCF4 controls expression of THAP12; TJAP1; TLL2; TM2D2; TMEM256; TMEM59L; TMEM71; TMPRSS11F; TNFAIP8; TNFRSF19; TP53INP2; TPH2; TRIM3; TRIM33; TRIM37; TRMT1L; TRPM1; TSHZ2; TSKU; TSPAN2; TSPAN33; TTN; UBE3A; UBQLN4; UBXN10.
TCF4 controls expression of UCP2; USP34; VAX1; VIT; VXN; WFIKKN2; WNT3; WNT6; WWC1; YARS1; ZBTB18; ZBTB20; ZEB2; ZFHX3; ZFP36L1; ZFPM2; ZHX2; ZIC1; ZIC4; ZMAT4; ZMYND8; ZNF485; ZNF513; ZNF703; ZNF710.
TCF4 has its expression controlled by CEBPA; CUX1; EN1; FOXA1; FOXF2; FOXJ1; FOXJ2; FOXO4; GFI1; HNF1A; JUN; LEF1; MAX; MAZ; MECOM; MEF2A; MYC; NF1; NHLH1; NKX2-1; PAX2; PAX4; PAX6; PITX2; POU2F1.
TCF4 has its expression controlled by POU3F2; REPIN1; RUNX2; SMAD4; SOX5; SOX9; SP1; SRF; SRY; STAT5A; STAT6; XBP1; YY1; ZEB1; ZNF384.